# Folding of actin by CCT/TriC

Organism: Homo sapiens
Source: miEAA, miRPathDB Reactome mature

microRNAs (5):
hsa-miR-378a-3p hsa-miR-615-3p hsa-miR-100-5p hsa-miR-186-5p hsa-miR-16-5p
